Organism: Arabidopsis thaliana
Source: Gene Ontology annotations
Aspect: biological process
Evidence codes: IBA biological aspect of ancestor; IDA direct assay; IMP mutant phenotype; IPI physical interaction; ISS sequence or structural similarity; NAS non-traceable author statement

Genes annotated directly (42):
- CHAL (allergen-like protein): involved in, IPI with ER PMID:22474391; IBA
- CLE2 (CLAVATA3/ESR-related 2): involved in, IDA (part of cell fate commitment) PMID:19525968
- CLL2 (EPIDERMAL PATTERNING FACTOR-like protein): involved in, IPI with ER PMID:22474391
- GLR3.3 (glutamate receptor 3.3): involved in, IMP PMID:23969459
- GLR3.6 (glutamate receptor 3.6): involved in, IMP PMID:23969459
- HTH (Glucose-methanol-choline (GMC) oxidoreductase family protein): acts upstream of or within, IMP PMID:12904212
- LIS (WD-40 repeat family protein / small nuclear ribonucleoprotein Prp4p-like protein): acts upstream of or within, IMP PMID:22190635
- RALF1 (rapid alkalinization factor 1): acts upstream of or within, ISS PMID:12611624
- RALF23 (rapid alkalinization factor 23): acts upstream of or within, ISS PMID:12611624
- RALFL10 (ralf-like 10): acts upstream of or within, ISS PMID:12611624
- RALFL11 (ralf-like 11): acts upstream of or within, ISS PMID:12611624
- RALFL12 (RALF-like 12): acts upstream of or within, ISS PMID:12611624
- RALFL13 (RALF-like 13): acts upstream of or within, ISS PMID:12611624
- RALFL14 (ralf-like 14): acts upstream of or within, ISS PMID:12611624
- RALFL15 (RALF-like 15): acts upstream of or within, ISS PMID:12611624
- RALFL16 (RALF-like 16): acts upstream of or within, ISS PMID:12611624
- RALFL17 (RALF-like 17): acts upstream of or within, ISS PMID:12611624
- RALFL18 (ralf-like 18): acts upstream of or within, ISS PMID:12611624
- RALFL19 (ralf-like 19): acts upstream of or within, ISS PMID:12611624
- RALFL2 (RALF-like 2): acts upstream of or within, ISS PMID:12611624
- RALFL20 (RALF-like 20): acts upstream of or within, ISS PMID:12611624
- RALFL21 (RALF-like 21): acts upstream of or within, ISS PMID:12611624
- RALFL22 (ralf-like 22): acts upstream of or within, ISS PMID:12611624
- RALFL24 (ralf-like 24): acts upstream of or within, ISS PMID:12611624
- RALFL25 (ralf-like 25): acts upstream of or within, ISS PMID:12611624
- RALFL26 (ralf-like 26): acts upstream of or within, ISS PMID:12611624
- RALFL27 (ralf-like 27): acts upstream of or within, ISS PMID:12611624
- RALFL28 (ralf-like 28): acts upstream of or within, ISS PMID:12611624
- RALFL29 (RALF-like 29): acts upstream of or within, ISS PMID:12611624
- RALFL3 (RALF-like 3): acts upstream of or within, ISS PMID:12611624
- RALFL30 (RALF-like 30): acts upstream of or within, ISS PMID:12611624
- RALFL31 (ralf-like 31): acts upstream of or within, ISS PMID:12611624
- RALFL32 (ralf-like 32): acts upstream of or within, ISS PMID:12611624
- RALFL33 (ralf-like 33): acts upstream of or within, ISS PMID:12611624
- RALFL34 (ralf-like 34): acts upstream of or within, ISS PMID:12611624
- RALFL4 (ralf-like 4): acts upstream of or within, ISS PMID:12611624
- RALFL5 (RALF-like 5): acts upstream of or within, ISS PMID:12611624
- RALFL6 (RALF-like 6): acts upstream of or within, ISS PMID:12611624
- RALFL7 (RALF-like 7): acts upstream of or within, ISS PMID:12611624
- RALFL8 (ralf-like 8): acts upstream of or within, ISS PMID:12611624
- RALFL9 (ralf-like 9): acts upstream of or within, ISS PMID:12611624
- STOMAGEN (stomagen): acts upstream of or within, NAS PMID:20010603

Further genes annotated to more specific terms (38):
CLE40, CLE5, CLV3, CLE4, CLE6, CLE9, CLE13, CLE22, AT5G59305, CLE10, CLE8, CLE25, CLE41, ATMYC1, CLE11, CLE7, CLE18, AT5G14470, CLE1, MYB0, CLE3, CLE14, CLE12, CLE27, CLE17,
CLE43, CLE44, CLE45, TCL2, CLE20, ETC2, CLE21, CLE19, CLE26, ZWI, CLE42, CLE16, AT5G44585

GO term: cell-cell signaling
Any process that mediates the transfer of information from one cell to another. This process includes signal transduction in the receiving cell and, where applicable, release of a ligand and any processes that actively facilitate its transport and presentation to the receiving cell. Examples include signaling via soluble ligands, via cell adhesion molecules and via gap junctions.
Identifier: GO:0007267
Synonyms: cell-cell signalling
Parent terms: is a cell communication; is a signaling
Child terms with annotated genes: quorum sensing (1); cell-cell signaling involved in cell fate commitment (37)
